Organism: Rattus norvegicus
Source: Gene Ontology annotations
Aspect: molecular function
Evidence codes: IBA biological aspect of ancestor; IEA electronic annotation; IMP mutant phenotype; ISO sequence orthology

Genes annotated directly (1):
- Met (MET proto-oncogene, receptor tyrosine kinase): enables, IMP PMID:18262389; IBA; IEA; ISO

GO term: hepatocyte growth factor receptor activity
Combining with hepatocyte growth factor receptor ligand and transmitting the signal across the plasma membrane to initiate a change in cell activity.
Identifier: GO:0005008
Synonyms: hepatocyte growth factor-activated receptor activity; HGF receptor activity; HGF-activated receptor activity
Parent terms: is a transmembrane receptor protein tyrosine kinase activity
